# developmental and epileptic encephalopathy 113

Organism: Homo sapiens
Source: Alliance of Genome Resources disease annotations
Evidence codes: IAGP association of genotype and phenotype

A developmental and epileptic encephalopathy that is characterized by severe early-onset recurrent epilepsy, which is worsened by treatment with levetiracetam and that has material basis in homozygous mutation in the SV2A gene on chromosome 1q21.

Associated genes (1):
- SV2A (synaptic vesicle glycoprotein 2A): implicated, IAGP

Identifier: DOID:0051085
Synonyms: DEE113
Parent terms: is a autosomal recessive disease; is a developmental and epileptic encephalopathy
